Gene-disease associations from all sources, text mining included, DisGeNET
Organism: Homo sapiens

LOW DENSITY LIPOPROTEIN CHOLESTEROL LEVEL QUANTITATIVE TRAIT LOCUS 1: PCSK9
LOW DENSITY LIPOPROTEIN CHOLESTEROL LEVEL QUANTITATIVE TRAIT LOCUS 3: HMGCR
LOW DENSITY LIPOPROTEIN CHOLESTEROL LEVEL QUANTITATIVE TRAIT LOCUS 6: CELSR2
LOW DENSITY LIPOPROTEIN CHOLESTEROL LEVEL QUANTITATIVE TRAIT LOCUS 8: LIMA1
LPL-ARITA PHENOTYPE: LPL
LUMBAR DISC DISEASE, SUSCEPTIBILITY TO: CILP
LUMBAR DISC HERNIATION, SUSCEPTIBILITY TO: THBS2
LUNG CANCER, SOMATIC: HPGDS, SLCO6A1, GSTK1
LUNG CANCER, SUSCEPTIBILITY TO: ACTA2, ERCC6
LUNG DISEASE, IMMUNODEFICIENCY, AND CHROMOSOME BREAKAGE SYNDROME: NSMCE3, FAM189A1
LYMPHANGIECTASIA, PULMONARY, CONGENITAL: MIR372
LYMPHATIC MALFORMATION 3: GJC2
LYMPHATIC MALFORMATION 4: VEGFC
LYMPHATIC MALFORMATION 6: PIEZO1
LYMPHATIC MALFORMATION 7: EPHB4
LYMPHOMA, SOMATIC: MAD1L1
LYMPHOPROLIFERATIVE SYNDROME 1: ITK
LYMPHOPROLIFERATIVE SYNDROME 2: CD27, CD27-AS1, APOE
LYMPHOPROLIFERATIVE SYNDROME 3: CD70, CD27
La Crosse Encephalitis: CCR2
Labial lentigo: STK11
Labial pseudohypertrophy: LMNA
Labile affect: NR3C2, PFN1
Laboratory animal dander allergy (disorder): IGHG2
Labored breathing: GJA1
Labyrinthine disorder: BDNF, MIR10B
Labyrinthitis: CCL2, PTX3, CCR2
Lack of bone formation: RUNX2
Lack of bowel sounds: ATRX, DAXX, SDHD
Lack of facial subcutaneous fat: CAV1
Lack of peer relationships: MECP2, NLGN3, NLGN4X
Lack of satiety: MC4R
Lack of spontaneous play: CACNA1C, MECP2, SNRPN, NLGN3, NLGN4X
Lack of subcutaneous fatty tissue: BPTF
Lacrimal Apparatus Diseases: IRX5
Lacrimal Duct Obstruction: IGSF3, IL6
Lacrimal Gland Carcinoma: SMARCB1, RASSF1
Lacrimal duct aplasia: GRIP1, FRAS1, FREM2
Lacrimal gland aplasia: FGF10, FGFR3, FGFR2
Lacrimal gland hypoplasia: FGF10, FGFR3, FGFR2
